Organism: Homo sapiens
Source: CellMarker 2.0
Tissue: Embryonic heart
Condition: normal

Marker genes (3):
- COL1A1 (collagen type I alpha 1 chain): experiment (PMID 30713072)
- FBN1 (fibrillin 1): experiment (PMID 30713072)
- VIM (vimentin): experiment (PMID 30713072)

Cell type: Fibroblast, Embryonic heart
Cell Ontology: CL:0000057
Papers: Population and Single-Cell Analysis of Human Cardiogenesis Reveals Unique LGR5 Ventricular Progenitors in Embryonic Outflow Tract. Developmental cell 2019 (PMID 30713072)
